# Invasive Bacterial Infection

Organism: Homo sapiens
Source: Harmonizome dataset DisGeNET Gene-Disease Associations
Set type: disease
Association: gene-disease associations curated from genetic association studies
Measurement: genetic association by data aggregation from genome-wide association and other genetic association studies

Genes (7):
- AMBP (alpha-1-microglobulin/bikunin precursor)
- CRP (C-reactive protein)
- IRAK4 (interleukin 1 receptor associated kinase 4)
- NCR1 (natural cytotoxicity triggering receptor 1)
- OCA2 (OCA2 melanosomal transmembrane protein)
- PEA15 (proliferation and apoptosis adaptor protein 15)
- SLC2A1 (solute carrier family 2 member 1)

Link: https://www.disgenet.org/browser/0/1/0/C4285937
